Disease: hypogonadotropic hypogonadism 15 with or without anosmia
Species: Rattus norvegicus
Database: Rat Genome Database disease ontology annotations
Description: A hypogonadotropic hypogonadism that has material basis in mutation in the HS6ST1 gene on chromosome 2q14, sometimes in association with mutations in other genes.
Identifier: DOID:0090075
Synonyms: HH15
Parent terms: is a autosomal dominant disease; is a hypogonadotropic hypogonadism; is a Olfaction Disorders
Evidence codes: ISO sequence orthology

Genes annotated directly (1):
- Hs6st1 (heparan sulfate 6-O-sulfotransferase 1): ISO from OMIM; ISO from ClinVar PMID:21700882
